Sphingosine kinase 1 (SPHK1)
Therapeutic Target Database, clinical trial target

Gene: SPHK1
Synonyms: SPK 1; SPK; SPHK1; SK 1; Acetyltransferase SPHK1
Class: Kinase
EC number: EC 2.7.1.91
Function: Acts on D-erythro-sphingosine and to a lesser extent sphinganine, but not other lipids, such as D,L-threo-dihydrosphingosine, N,N-dimethylsphingosine, diacylglycerol, ceramide, or phosphatidylinositol. In contrast to proapoptotic SPHK2, has a negative effect on intracellular ceramide levels, enhances cell growth and inhibits apoptosis. Involved in the regulation of inflammatory response and neuroinflammation. Via the product sphingosine 1-phosphate, stimulates TRAF2 E3 ubiquitin ligase activity, and promotes activation of NF-kappa-B in response to TNF signaling leading to IL17 secretion. In response to TNF and in parallel to NF-kappa-B activation, negatively regulates RANTES inducion through p38 MAPK signaling pathway. Involved in endocytic membrane trafficking induced by sphingosine, recruited to dilate endosomes, also plays a role on later stages of endosomal maturation and membrane fusion independently of its kinase activity. In Purkinje cells, seems to be also involved in the regulation of autophagosome-lysosome fusion upon VEGFA. Catalyzes the phosphorylation of sphingosine to form sphingosine 1-phosphate (SPP), a lipid mediator with both intra- and extracellular functions.

Drugs by highest clinical status
Phase 1/2: Phenoxodiol (modulator)
Phase 1: GSK618334 (inhibitor)
Patented: PMID27539678-Compound-6 (inhibitor); Methylbenzenesulfonamide derivative 1 (inhibitor); PMID27539678-Compound-12 (inhibitor); PMID27539678-Compound-10 (inhibitor); PMID27539678-Compound-16 (inhibitor); PMID27539678-Compound-14 (inhibitor); PMID27539678-Compound-13 (inhibitor); PMID27539678-Compound-11 (inhibitor); PMID27539678-Compound-7 (inhibitor); PMID27539678-Compound-17 (inhibitor); PMID27539678-Compound-9 (inhibitor)
Terminated: B-5354a (inhibitor); F-12509A (inhibitor)
Investigative: VPC-94075 (inhibitor); SK1-I (inhibitor); PF-543 (inhibitor)
